type 2 diabetes and glaucoma gene
Homo sapiens, Enrichr library Enrichr Users Contributed Lists 2020

Set type: gene lists contributed by users
Resource: https://maayanlab.cloud/Enrichr

Genes (66):
ZNF688, PTGDS, UBE2I, EYA2, KCNK2, ADH1B, ACVRL1, GNS, ABCA8, DDX3X, HNRNPA1, ADH1C, CDKN1C, SLC7A8, WASL, IFITM3, ATP1A2, IGHD, OPTN, TXNRD2, MET, EGFR, GMDS, ADH1A, L3MBTL1,
BDKRB2, ANK2, PTN, CDC14C, FERMT2, PDE5A, PIK3CD, SMARCA2, LTBP3, IL1R1, AR, HR, RAB2A, FGFR2, CDC14B, COL11A1, CASP1, TMT1A, CFB, CTSV, LAMA4, TGFBR3, ALDH3A2, HNRNPA1L2, OMD,
HNRNPA1L3, LTBP2, BEST1, FGFR1, STAT2, NFKB2, IFITM1, PLEKHA6, ITSN1, SNX13, PDPN, ZFX, GAS7, VDR, PYGL, CTSL
